Renal tubular atrophy
Homo sapiens, Human Phenotype Ontology gene annotations

The presence of renal tubules with thick redundant basement membranes, or a reduction of greater than 50% in tubular diameter compared to surrounding non-atrophic tubules.

Identifier: HP:0000092
Synonyms: Renal tubular cell atrophy; Tubular atrophy
Parent terms: is a Abnormal renal tubular epithelial morphology

Genes with this phenotype in their diseases (23):
- CEP83 (centrosomal protein 83): nephronophthisis 18 (OMIM:615862, 6/6)
- NPHS1 (NPHS1 adhesion molecule, nephrin): congenital nephrotic syndrome, Finnish type (OMIM:256300)
- VPS33B (VPS33B late endosome and lysosome associated): arthrogryposis, renal dysfunction, and cholestasis 1 (OMIM:208085, 2/16)
- MYO1E (myosin IE): focal segmental glomerulosclerosis 6 (OMIM:614131, 1/2)
- NUP107 (nucleoporin 107): Galloway-Mowat syndrome 7 (OMIM:618348); nephrotic syndrome, type 11 (OMIM:616730)
- EXOC3L2 (exocyst complex component 3 like 2): brain malformation renal syndrome (OMIM:620943, 1/1)
- XPNPEP3 (X-prolyl aminopeptidase 3): nephronophthisis-like nephropathy 1 (OMIM:613159, 1/1)
- NPHP4 (nephrocystin 4): nephronophthisis 4 (OMIM:606966)
- DGKE (diacylglycerol kinase epsilon): Immunoglobulin-mediated membranoproliferative glomerulonephritis (ORPHA:329903, frequent)
- NPHP1 (nephrocystin 1): nephronophthisis 1 (OMIM:256100)
- MUC1 (mucin 1, cell surface associated): tubulointerstitial kidney disease, autosomal dominant, 2 (OMIM:174000)
- UMOD (uromodulin): familial juvenile hyperuricemic nephropathy type 1 (OMIM:162000, 24/24)
- NUP133 (nucleoporin 133): Galloway-Mowat syndrome 8 (OMIM:618349)
- TMEM67 (transmembrane protein 67): nephronophthisis 11 (OMIM:613550)
- GLIS2 (GLIS family zinc finger 2): nephronophthisis 7 (OMIM:611498)
- CLCN5 (Cl-/H+ antiporter 5): X-linked nephrolithiasis type I (OMIM:310468); low molecular weight proteinuria with hypercalciuric nephrocalcinosis (OMIM:308990)
- ITGA3 (integrin subunit alpha 3): epidermolysis bullosa, junctional 7, with interstitial lung disease and nephrotic syndrome (OMIM:614748)
- OAS2 (2'-5'-oligoadenylate synthetase 2): autoimmune interstitial lung, joint, and kidney disease (OMIM:621409, 1/1)
- VPS33A (VPS33A core subunit of CORVET and HOPS complexes): mucopolysaccharidosis-plus syndrome (OMIM:617303, 1/2)
- APOA4 (apolipoprotein A4): autosomal dominant tubulointerstitial kidney disease 6 (OMIM:621106, 7/8)
- REN (renin): familial juvenile hyperuricemic nephropathy type 2 (OMIM:613092)
- NPHP3 (nephrocystin 3): nephronophthisis 3 (OMIM:604387)
- RPGRIP1L (RPGRIP1 like): COACH Syndrome 3 (OMIM:619113, 2/2)
